Organism: Nakaseomyces glabratus CBS 138
Source: Gene Ontology annotations
Aspect: biological process
Evidence codes: IMP mutant phenotype

Genes annotated directly (1):
- HAP5 (Hap5p): acts upstream of or within, IMP PMID:34710198

Further genes annotated to more specific terms (3):
FRE6 FTR1 SIT1

GO term: iron import into cell
The directed movement of iron ions from outside of a cell into the cytoplasmic compartment. This may occur via transport across the plasma membrane or via endocytosis.
Identifier: GO:0033212
Parent terms: is a iron ion transport; is a intracellular iron ion homeostasis; is a establishment of localization in cell
Child terms with annotated genes: iron ion import across plasma membrane (2); siderophore-dependent iron import pathway (1)
